Organism: Aspergillus nidulans FGSC A4
Source: Gene Ontology annotations
Aspect: biological process
Evidence codes: IBA biological aspect of ancestor

Genes annotated directly (1):
- ANIA_04814 (TMEM165/GDT1 family protein): involved in, IBA

GO term: Golgi calcium ion transport
The directed movement of calcium ions (Ca2+) into, out of or within the Golgi apparatus.
Identifier: GO:0032472
Synonyms: Golgi calcium transport
Parent terms: is a calcium ion transport
